# Adipose-L2-hAd1

Organism: Homo sapiens
Source: Enrichr library Azimuth 2023
Set type: marker genes of a cell type
Resource: https://azimuth.hubmapconsortium.org/

Genes (9):
PCDH9, TNS1, AC004160.1, CLSTN2, LINC01239, PLIN1, SORBS1, GPAM, DIRC3
